TEAD-YAP complex (GO:0140552)
Mus musculus, miEAA, GO Annotations indirect mature

microRNAs (4):
- mmu-miR-185-5p
- mmu-miR-3473a
- mmu-miR-375-3p
- mmu-miR-882
